Organism: Rattus norvegicus
Source: miEAA, MNDR precursor

microRNAs (1):
rno-mir-200c

microRNA set: Pituitary neoplasms
